Organism: Canis lupus familiaris
Source: Gene Ontology annotations
Aspect: biological process
Evidence codes: IEA electronic annotation

Genes annotated directly (1):
- KCNK13 (potassium two pore domain channel subfamily K member 13): involved in, IEA

Further genes annotated to more specific terms (31):
CD36, MEFV, USP50, TREM2, PTPN22, ADCY7, ABHD8, ZNFX1, MYD88, MAVS, PPP2CA, OR6A2, ABHD17A, LATS2, FBXL2, TRIM65, ZDHHC12, PRKD1, FAM120A, MARCHF5, BTK, CPTP, NLRC3, TLR4, LATS1,
NEK7, MARK4, CARD8, TLR9, ZDHHC5, DHX33

GO term: regulation of NLRP3 inflammasome complex assembly
Any process that modulates the frequency, rate or extent of NLRP3 inflammasome complex assembly.
Identifier: GO:1900225
Synonyms: regulation of NALP3 inflammasome complex assembly
Parent terms: is a regulation of protein-containing complex assembly; part of regulation of inflammasome-mediated signaling pathway
Regulates: regulates NLRP3 inflammasome complex assembly
Child terms with annotated genes: negative regulation of NLRP3 inflammasome complex assembly (12); positive regulation of NLRP3 inflammasome complex assembly (19)
